Organism: Arabidopsis thaliana
Source: Gene Ontology annotations
Aspect: molecular function
Evidence codes: IMP mutant phenotype

Genes annotated directly (2):
- PHT1;1 (phosphate transporter 1;1): enables, IMP PMID:23108027
- PHT1;7 (phosphate transporter 1;7): enables, IMP PMID:23108027

Further genes annotated to more specific terms (2):
CAD1, ABCC1

GO term: arsenate ion transmembrane transporter activity
Enables the transfer of an arsenate ion from one side of a membrane to the other.
Identifier: GO:1901683
Parent terms: is a transmembrane transporter activity
Child terms with annotated genes: ATPase-coupled arsenite transmembrane transporter activity (2)
